Organism: Homo sapiens
Source: Harmonizome dataset GeneRIF Biological Term Annotations
Set type: biological term
Association: gene-biological term associations from literature-supported statements describing functions of genes
Measurement: association by literature curation

Genes (8):
GTF2H2 POLQ MAP3K5 RPA1 SERTAD1 N4BP1 PRKDC AAGAB

Set: p34
